Kinase: CDK4 (cyclin dependent kinase 4)
Species: Homo sapiens
Database: KEA3, PhosD.All library
Content: substrates predicted by PhosD

Predicted substrates (1493):
ABCB1 ABI1 ABL1 ABL2 ACIN1 ACLY ACTN1 ACTN4 ACVR1B ADAR ADH5 ADNP AGO1 AGO2 AGO3 AGO4 AHR AIRE AJUBA AKAP1 AKAP8 AKT1 AKT3 ALK ALX4
ALYREF ANAPC10 ANAPC2 ANK3 ANKRD12 ANKRD26 ANKRD28 ANKRD40 ANKRD44 ANKZF1 AP1B1 AP2A1 AP2A2 AP2B1 APC APLF APTX AR ARAF ARAP1 ARFGEF1 ARFGEF2 ARHGEF2 ARHGEF6 ARHGEF7
ARID1A ARID1B ARID2 ARID3B ARID4A ARID4B ARIH2 ARNT ARNT2 ARRB1 ARRB2 ASAP1 ASAP2 ASB14 ASB15 ASB16 ASB17 ASB2 ASB8 ATF2 ATF7IP ATG7 ATM ATP5F1B ATR
ATXN10 AURKA AURKB AURKC AXL BACH1 BAG1 BAG6 BAHD1 BARD1 BAZ1B BBX BCAR1 BCAR3 BCL11A BCL11B BCL3 BCL6 BCORL1 BDP1 BIN1 BIRC2 BLK BLM BLNK
BMI1 BMPR2 BMX BNC2 BPTF BRAP BRAT1 BRCA1 BRF1 BRIP1 BRSK1 BSG BTBD2 BTK BTRC BUB1 BUB3 CAB39 CABYR CAMK1 CAMK1D CAMK2B CAMK2D CAMK2G CAMK4
CAMKK2 CAND1 CAPN1 CAPN11 CAPN3 CAPNS1 CASS4 CASZ1 CBL CBLB CBLL1 CBR1 CBR3 CBX1 CBX3 CBX4 CBX5 CBX6 CBX8 CCAR1 CCNA1 CCNA2 CCNB1 CCNC CCND1
CCND2 CCND3 CCNE1 CCNG1 CCNH CCNT1 CCNT2 CD19 CD2AP CD33 CD38 CD3E CD4 CDC20 CDC40 CDC5L CDC6 CDC7 CDK1 CDK11A CDK13 CDK14 CDK16 CDK17 CDK2
CDK3 CDK4 CDK5 CDK5R1 CDK6 CDK7 CDK8 CDK9 CDKL2 CDKN2A CDKN2B CDKN2C CDKN2D CDO1 CDYL CELF1 CENPA CENPB CENPC CENPS CENPT CFTR CHD1L CHD3 CHD4
CHD7 CHD8 CHEK1 CHEK2 CHP1 CHTF18 CHUK CIAO1 CIB1 CIRBP CKAP5 CLIC1 CLK2 CLTC CNKSR1 CNOT7 CNOT8 CNOT9 CNTN2 CNTN4 COP1 COPA COPB2 COPG1 COPS2
CORO1A CORO1B CORO1C CPSF7 CRIP2 CRK CRKL CRYZL1 CSF1R CSK CSNK1A1 CSNK1A1L CSNK1D CSNK1G2 CSNK2A1 CSNK2A2 CSTF1 CSTF2 CTBP1 CTBP2 CTCF CTNNB1 CTNNBL1 CTNND1 CTNND2
CTTN CTTNBP2 CUL1 CUL2 CUL3 CUL4A CUL4B CUL5 CUX1 CWC22 DAPK1 DAXX DAZ1 DAZ4 DAZAP1 DBF4 DBNL DCAF7 DCAF8 DCLK2 DCUN1D1 DDB1 DDX1 DDX17 DDX18
DDX20 DDX23 DDX24 DDX39B DDX3X DDX3Y DDX4 DDX42 DDX46 DDX5 DEAF1 DGKI DGKZ DHRS2 DHX15 DHX30 DHX36 DHX8 DHX9 DICER1 DIDO1 DLX1 DMAP1 DNMT1 DNMT3A
DNMT3B DOCK4 DPF2 DTX3L DVL1 DVL2 DYNC1H1 DYRK1A DYRK1B DYRK3 DZIP1 E2F1 E2F2 E2F3 E2F4 E2F5 E2F7 EBI3 ECT2 EDC4 EEA1 EED EEF1G EEF2K EFTUD2
EGFR EGLN1 EHMT1 EHMT2 EIF1AX EIF2AK2 EIF2AK4 EIF2S1 EIF3A EIF3B EIF3K EIF4A2 EIF4A3 EIF4B EIF4G2 EIF4G3 EIF5A EIF5A2 ELAVL1 ELF1 ELF4 ELK1 ELK3 ELK4 ELOB
ELOC ELP2 EML4 ENC1 EP400 EPAS1 EPHA1 EPHA2 EPHA4 EPHA5 EPHA8 EPHB1 EPHB2 EPHB3 EPHB4 EPOR EPS15 ERBB2 ERBB4 ERCC6 ERF ERG ESR1 ESR2 ESRP2
ETS1 ETS2 ETV5 EWSR1 EXOSC1 EXOSC10 EXOSC4 EXOSC5 EXOSC6 EXOSC7 EXOSC8 EZH1 EZH2 FAAP24 FANCL FANCM FASN FBXO44 FBXO6 FBXW4 FBXW8 FCGR1A FER FGD1 FGFR1
FGFR2 FGFR3 FGFR4 FGR FHL1 FHL2 FHL3 FLG FLI1 FLNA FLOT1 FLRT3 FLT1 FLT3 FLT4 FMNL1 FMR1 FN1 FNBP1 FOXG1 FOXH1 FOXL2 FOXO1 FOXO3 FOXO4
FOXP1 FOXP2 FRK FSD1 FUBP3 FUS FYB1 FYCO1 FYN GAPDH GAS7 GATA1 GATA2 GATA3 GATA4 GEMIN5 GFI1 GIT2 GLI1 GLRX5 GPN1 GRAP GRAP2 GRB2 GRB7
GRK5 GRWD1 GSK3A GSK3B GSTK1 GTF2B GTF3C2 GZF1 H1-0 H1-1 H1-2 H1-3 H2AC1 H2AC20 H2AC4 H2AC7 H2AX H2AZ1 H2BC10 H2BC13 H2BC21 H3-3A H3-4 H3C1 H3C13
H4C16 HAND2 HBP1 HCFC1 HCK HCLS1 HDAC6 HDLBP HECTD3 HERC1 HERC2 HERPUD1 HES1 HGS HIBADH HIC1 HIF1A HIF1AN HIF3A HIPK1 HIPK2 HIPK4 HLA-A HLA-B HLA-DRA
HLA-DRB1 HLA-DRB3 HLA-DRB4 HLA-DRB5 HLCS HLTF HMBOX1 HMG20A HMGB1 HMGXB3 HNF4A HNF4G HNRNPA0 HNRNPA1 HNRNPA2B1 HNRNPA3 HNRNPAB HNRNPC HNRNPCL1 HNRNPD HNRNPDL HNRNPF HNRNPH1 HNRNPH2 HNRNPK
HNRNPL HNRNPLL HNRNPM HNRNPR HOXA1 HOXA10 HOXA11 HOXA5 HOXA9 HOXB6 HOXB7 HOXC11 HOXC8 HOXD9 HSD11B2 HSF1 HSP90AA1 HSP90AB1 HSP90B1 HTATIP2 HTT HUWE1 ICAM1 IFI16 IFT25
IGF1R IGSF8 IKBKB IKBKE IKZF1 IKZF2 IKZF4 IL4R IL7R ING1 ING2 ING3 INO80 INPP5D INPPL1 INSR IRF1 IRF3 IRF5 IRF7 IRF8 ISG15 ISL1 ITGB4 ITK
ITSN1 ITSN2 IVNS1ABP JADE1 JAK1 JAK2 JAK3 JARID2 JMJD1C JUP KANK4 KARS1 KAT5 KAT7 KBTBD7 KCNA2 KCND3 KDM1A KDM2A KDM4A KDM4C KDM5A KDM5B KDM5C KDM6A
KDM6B KDR KEAP1 KHDRBS1 KHDRBS2 KHDRBS3 KIFAP3 KIT KLF1 KLF12 KLF13 KLF3 KLF4 KLF5 KLF8 KLHL32 KLHL9 KMT2A KMT2B KPNA1 KPNA2 KPNA3 KPNA6 KPNB1 L3MBTL1
LATS1 LCK LCOR LCP2 LDHA LDHC LEF1 LEMD3 LGALS3BP LIG3 LIG4 LIMA1 LIMCH1 LIMD1 LIMS1 LIN28B LMO4 LMO7 LONRF1 LPP LRIG1 LRRK1 LRRK2 LRSAM1 LTK
LYN LZTR1 MACROH2A1 MALT1 MAP2K1 MAP2K2 MAP3K1 MAP3K11 MAP3K14 MAP3K2 MAP3K3 MAP3K5 MAP3K7 MAP3K8 MAP4K2 MAPK1 MAPK10 MAPK12 MAPK13 MAPK14 MAPK3 MAPK6 MAPK7 MAPK8 MAPK9
MAPKAPK2 MAPKAPK3 MAPKAPK5 MARK2 MAST2 MATK MATR3 MAX MBNL1 MCM2 MCM3AP MCM4 MCM5 MCM6 MCM7 MCM8 MCPH1 MCRS1 MDC1 MDM4 MECOM MED16 MEIS1 MEIS2 MELK
MERTK MET MEX3B MIB1 MIDEAS MKNK2 MKRN3 MLH1 MMS19 MNAT1 MNDA MSI2 MST1R MTA1 MTA2 MTF2 MTHFD1 MTMR4 MTOR MTPN MTREX MYB MYBBP1A MYBL1 MYBL2
MYC MYF6 MYL12A MYL6 MYLK MYO1E MYO1F MYO7A MYOD1 MYOG MZF1 N4BP2 NACC2 NBN NCAPG NCBP1 NCK1 NCK2 NCOA1 NCOA2 NCOA3 NCOR1 NCOR2 NEDD8 NEDD9
NEK1 NEK6 NELFE NF1 NFATC4 NFIC NFIX NFKB1 NFKB2 NFKBIA NFKBIB NFKBIE NFX1 NFYC NINL NIPBL NKRF NKX2-5 NKX3-2 NLK NMI NOMO2 NONO NOTCH1 NOTCH3
NOTCH4 NOVA1 NPC2 NR1D1 NR1H4 NR1I2 NR2C1 NR2C2 NR2E3 NR2F1 NR2F2 NR3C1 NR4A1 NR4A2 NR4A3 NR5A1 NSD2 NTPCR NTRK1 NTRK2 NTRK3 NUAK1 NUAK2 NUCB1 NUCB2
NUCLEOLIN NUFIP1 NUP153 NUP155 NUP214 NUP35 NUP37 NUP43 NXF1 NXF3 ORC1 ORC4 OSMR OSTF1 OTUB1 OTUD7A OTX2 P4HB PA2G4 PAAF1 PABPC1 PABPC4 PABPN1 PACSIN1 PACSIN2
PACSIN3 PAIP1 PAK1 PAK2 PAK5 PAK6 PALB2 PALS2 PAN2 PAN3 PARP1 PARP12 PARP4 PASK PATZ1 PAX2 PAX5 PAX6 PAX8 PAXIP1 PBK PBRM1 PBX1 PBX2 PBX3
PCBP1 PCBP2 PCBP3 PCBP4 PCGF2 PCGF6 PCSK7 PDGFRA PDGFRB PDIA2 PDPK1 PDS5A PEG3 PELO PEX6 PGD PGR PHB1 PHB2 PHF10 PHF12 PHF14 PHYHIP PIAS3 PIAS4
PIK3CA PIK3CB PIK3R1 PIK3R2 PIK3R3 PILRB PIR PIWIL2 PJA1 PJA2 PKM PKP3 PLAG1 PLAGL1 PLCG1 PLEKHF2 PLK1 PLRG1 PLS3 PML PMS1 PMS2 PNKP POLA1 POLD1
POLDIP3 POLL POLR2C POLR2G POLR2H POLR2J POLR2L POT1 POU1F1 POU2F1 POU2F2 POU5F1 PPARG PPARGC1A PPIE PPP1R10 PPP1R12A PPP1R12C PPP1R13L PPP1R8 PPP2R1A PPP2R1B PPP2R2A PPP2R2B PPP2R3A
PPP2R5C PPP2R5D PRDM16 PRDM2 PRDM4 PRDX1 PRDX4 PRKAA1 PRKAA2 PRKACA PRKACB PRKAR1A PRKAR1B PRKAR2A PRKCA PRKCB PRKCD PRKCE PRKCH PRKCI PRKCQ PRKCZ PRKD1 PRKD2 PRKD3
PRKDC PRKG1 PRKG2 PRKN PRKX PRMT2 PRMT3 PROX1 PRPF19 PSG2 PSG9 PSMC1 PSMC2 PSMC3 PSMC3IP PSMC4 PSMC5 PSMC6 PSMD1 PSMD10 PSMD11 PSMD2 PSMD6 PSPC1 PSTPIP1
PTBP1 PTBP2 PTK2 PTK2B PTK6 PTPN11 PTPN6 PTPRB PTPRG PTPRJ PTPRK PTPRO PUF60 PXN QKI R3HDM2 RABGEF1 RACK1 RAD17 RAD18 RAD23A RAD23B RAD51 RAE1 RAF1
RAI14 RALY RALYL RANBP2 RAPGEF2 RAPSN RARA RARG RASA1 RASGRP1 RASSF1 RASSF2 RASSF5 RAVER1 RB1 RBAK RBBP4 RBBP5 RBBP6 RBBP7 RBFOX1 RBFOX2 RBL1 RBL2 RBM10
RBM14 RBM15 RBM17 RBM22 RBM23 RBM25 RBM26 RBM27 RBM39 RBM4 RBM41 RBM42 RBM48 RBM5 RBM7 RBM8A RBMX RBMY1F RBPJ RBPMS RBPMS2 RBX1 RCHY1 RCN2 RCOR1
RCVRN RECQL5 REL RELA RELB REST RET REV1 RFC1 RFC2 RFC3 RFC4 RFC5 RFWD3 RFX1 RFX3 RIC8A RICTOR RIF1 RIGI RING1 RIOK1 RIOK2 RIOK3 RIPK1
RIPK2 RIPK3 RMND5B RNASEH1 RNF11 RNF111 RNF126 RNF138 RNF139 RNF146 RNF168 RNF185 RNF2 RNF20 RNF216 RNF31 RNF40 RNF7 RNF8 RNGTT RNPS1 ROCK2 RORA ROS1 RPA1
RPA2 RPA3 RPA4 RPL23A RPL24 RPL8 RPS11 RPS16 RPS2 RPS24 RPS27A RPS3 RPS6KA1 RPS6KA2 RPS6KA3 RPS6KA5 RPS6KB1 RPS6KC1 RREB1 RSPH14 RUNX1 RUNX1T1 RUNX2 RUNX3 RUVBL1
RUVBL2 RXRA S100A11 S100A4 S100A6 SAFB SART3 SASH3 SATB1 SAV1 SCAF4 SCYL2 SDF4 SDK2 SEC13 SEH1L SETDB1 SF1 SF3A1 SF3A2 SF3B1 SF3B3 SF3B4 SF3B6 SFPQ
SGK1 SH2B1 SH2B2 SH2D1B SH2D2A SH3BP2 SH3GL1 SH3GL2 SH3GL3 SH3GLB1 SH3KBP1 SH3PXD2A SHANK2 SHC1 SHOX2 SIX3 SKP1 SLA SLA2 SLC25A12 SMAD1 SMAD2 SMAD3 SMAD4 SMAD5
SMAD6 SMAD7 SMAD9 SMARCA2 SMARCA4 SMARCA5 SMARCAD1 SMARCAL1 SMARCC1 SMARCC2 SMARCD1 SMARCD2 SMARCD3 SMARCE1 SMG1 SMN1 SMNDC1 SMYD2 SNCAIP SNIP1 SNRNP200 SNRNP40 SNRNP70 SNRPA SNUPN
SNX18 SNX27 SOCS1 SOD2 SORBS1 SORBS2 SORBS3 SOS1 SOX12 SOX2 SOX30 SOX5 SOX6 SOX9 SP1 SP100 SP110 SP3 SPEN SPI1 SPTA1 SPTAN1 SQSTM1 SRBD1 SRC
SRCAP SREBF1 SREBF2 SREK1 SRGAP3 SRI SRPK1 SRPK2 SRPK3 SRSF1 SRSF10 SRSF11 SRSF2 SRSF3 SRSF4 SRSF5 SRSF6 SRSF7 SRSF9 SSB SSRP1 STAP1 STAP2 STAT1 STAT2
STAT3 STAT5A STAT5B STAT6 STK16 STK25 STK3 STK33 STK35 STK38 STK38L STK4 STOM STRAP STRN STUB1 SUMO1 SUMO2 SUMO3 SUMO4 SUPT3H SUPT6H SUV39H1 SUV39H2 SUZ12
SYK SYMPK SYNCRIP TAB2 TAF13 TAF15 TAF1C TAF6 TAF9 TAL1 TAOK2 TARDBP TBK1 TBL1X TBL1XR1 TBP TBX5 TCF12 TCF3 TCF4 TCF7 TCF7L2 TDP2 TEK TERF1
TERF2IP TEX10 TFAP4 TFDP1 TFDP2 TFE3 TGFB1I1 TGFBR1 TGFBR2 TGIF1 TGIF2 TGM2 THAP11 THOC3 THOC6 THRA THRB TIAL1 TJP1 TLE1 TLE4 TNFAIP1 TNIK TNK2 TNS3
TNS4 TONSL TOP2A TOP2B TOP3A TOPBP1 TOPORS TOX2 TP53 TP53BP1 TP63 TP73 TPPP TRA2A TRA2B TRAF2 TRAF3 TRAF4 TRAF6 TRAFD1 TRAP1 TRIB3 TRIM21 TRIM24 TRIM27
TRIM28 TRIM33 TRIM37 TRIM46 TRIM5 TRIM55 TRIM62 TRIM63 TRIM74 TRIM8 TRIP12 TRIP6 TRMT2A TRPV1 TRRAP TSC2 TSSK2 TSSK3 TTC3 TTF1 TTI1 TTI2 TTN TXN TXNDC17
TXNL1 TXNL4B TXNRD1 TYK2 TYRO3 U2AF2 U2SURP UBA1 UBA52 UBASH3A UBASH3B UBB UBD UBE2K UBL4A UBP1 UBQLN4 UBTF UBXN1 UBXN7 UHRF1 UHRF2 UNC119 UPF2 UPF3A
UPF3B USF2 USH2A USP14 USP16 USP20 USP25 USP33 USP49 USP9X VAV1 VAV2 VCAM1 VCP VDR VHL VSIR WAPL WDCP WDHD1 WDR17 WDR20 WDR3 WDR33 WDR48
WDR6 WDR62 WDR77 WDR82 WDR91 WEE1 WIZ WNK1 WRN WTIP WWOX XIAP XPO1 XPO5 XPO7 XRCC1 XRN2 YBX1 YBX3 YES1 YY1 ZAP70 ZBED1 ZBED5 ZBP1
ZBTB1 ZBTB14 ZBTB16 ZBTB18 ZBTB3 ZBTB7A ZC3H13 ZC3HAV1 ZCCHC14 ZCCHC8 ZDHHC17 ZEB1 ZEB2 ZFAND5 ZFPM2 ZFR ZFYVE9 ZMAT2 ZMIZ1 ZMYM2 ZMYND11 ZNF101 ZNF197 ZNF217 ZNF219
ZNF280D ZNF329 ZNF335 ZNF350 ZNF366 ZNF385A ZNF423 ZNF512B ZNF521 ZNF558 ZNF638 ZNF655 ZNF689 ZNF8 ZNF827 ZNF83 ZSCAN21 ZYX
